# increased liver cholesterol level

Organism: Mus musculus (genes given as human orthologs)
Source: Harmonizome dataset MPO Gene-Phenotype Associations
Set type: phenotype
Association: gene-phenotype associations from phenotyping studies of knockout mice
Measurement: association by various assays depending on phenotype

greater than normal amount in the liver of the principal sterol of vertebrates and the precursor of many steroids, including bile acids and steroid hormones; it is a component of the plasma membrane lipid bilayer and of plasma lipoproteins and can be found in all animal tissues (Mammalian Phenotype Ontology, MP_0010027)

Genes (18):
- MIR122 (microRNA 122)
- APOF (apolipoprotein F)
- RGN (regucalcin)
- OSMR (oncostatin M receptor)
- NPC1 (NPC intracellular cholesterol transporter 1)
- MTTP (microsomal triglyceride transfer protein)
- LEP (leptin)
- LDLR (low density lipoprotein receptor)
- SIK3 (SIK family kinase 3)
- DBI (diazepam binding inhibitor, acyl-CoA binding protein)
- STARD3 (StAR related lipid transfer domain containing 3)
- NR1H3 (nuclear receptor subfamily 1 group H member 3)
- LIPA (lipase A, lysosomal acid type)
- NPC2 (NPC intracellular cholesterol transporter 2)
- EPM2A (EPM2A glucan phosphatase, laforin)
- SIRT3 (sirtuin 3)
- NR1H4 (nuclear receptor subfamily 1 group H member 4)
- SREBF1 (sterol regulatory element binding transcription factor 1)

Link: http://www.informatics.jax.org/searches/Phat.cgi?id=MP:0010027
